Set: LN-428
Species: Homo sapiens
Database: Enrichr library DepMap CRISPR GeneDependency CellLines 2023
Set type: genes whose CRISPR knockout reduces the fitness of a cancer cell line
Resource: https://depmap.org/

Genes (429):
SVBP, MRPS25, SLC25A1, MRPS18B, SLC29A2, PRDM10, ZBTB7A, CDC42SE1, FKBPL, MRPL28, HAPSTR1, UTP14A, MTERF3, HEXIM1, UBR5, THAP5, MRPS9, INTS14, TPCN1, AKR7A3, ENO1, C1QBP, GOLGA8R, HNRNPD, YEATS2,
GET1, MRPL58, ZNF730, MRPL3, MPRIP, HARS2, ZFP36L1, HNRNPA1, BRI3, IMMT, IDH3A, PPP6C, MRPL47, C9orf78, MRPL14, MRPL17, DDX31, JMJD6, PI4KB, TWNK, ELAVL1, PNKP, ECHS1, PDCD5, TOMM70,
AMBRA1, VPS53, SKIC2, PSMG1, INTS10, ZNF273, ATMIN, SSBP1, HSD11B1L, METTL17, C18ORF21, LARP4, MRPL2, VEZT, SDHAF2, MRPS27, MRPS15, PICALM, GART, DSCC1, SUPT3H, MECR, INTS15, MRPL20, SRRD,
MRPS26, DLGAP5, OTUD5, KATNB1, TEN1, KRABD5, ANAPC13, MRPL54, FCHO2, HSPA14, CENPP, TEDC1, NDE1, PTDSS1, THOC6, FARS2, ERAL1, RIF1, PRAMEF18, ABHD17A, SCG5, TFB1M, HNRNPA2B1, MSL1, SPATA31A7,
NSMCE2, AASDHPPT, CMC1, RBSN, ACACA, VPS54, LMNB1, GTSE1, DPH5, CTAGE9, TAF1D, FOSL1, NARS2, NSUN4, CWC25, ASNS, TPRKB, OR6C6, MRPS7, HSD17B12, SPRING1, MRE11, CNOT7, H2AC7, ADAT3,
METTL1, MRPS33, SNRPA, TEDC2, RB1CC1, UBE2V1, SCAF1, CTC1, EMC6, GFM1, UBA6, RTRAF, TRMT6, TMSB10, RBM10, GLRX5, SIGLEC11, MIX23, MT1G, MRPL24, CIAO2A, RAB5C, MRPL12, LENG8, STN1,
YTHDF2, KDSR, KDM8, PRB2, EAF1, RAB6A, SLC6A8, TUFM, AURKAIP1, PIK3R4, ORC3, RANBP1, BCL10, GCN1, VPS52, AARS2, FAR2, MRPS35, SNRNP48, MED25, FBXL18, TXNRD1, WARS2, SFTA2, DNLZ,
BTAF1, UFC1, DPH2, GLMN, MED7, ADAT2, DCAF15, SPAG5, ZEB2, TIPRL, XRCC2, NDUFAF3, MRPL9, MIPEP, ARMC5, MTF1, GPI, HSD17B10, MTCH2, HIKESHI, FOXO3B, CYB561D1, CHCHD3, CCDC144A, COMT,
OR4C46, WDR4, MRPL48, TAFAZZIN, COG6, KIF22, SUZ12, SLC30A9, MED10, TMEM242, TKT, ATP5MG, MRPL19, JTB, POLR1G, TUBD1, POTEH, SLC16A1, GPAT2, LARP7, DDX1, ATG9A, CNN2, TOR2A, MRPS17,
GATB, CHTF8, LARS2, WAPL, ITGB5, PMVK, ISCA1, INTS13, MRPS2, CDIN1, CAND1, SLC25A26, KLF16, H2BC3, MARCHF9, NRDC, GTPBP10, AVEN, COG4, RNF168, HEMK2, RPRD1B, KHSRP, TNPO1, CRYGD,
PTCD1, RPRD2, RSPH9, ASPM, SREBF1, HUS1, MRPL22, EIPR1, TMEM41B, C1orf122, SEPHS2, XRCC1, EEFSEC, PARS2, LYSET, ARL8B, CEP295, JUN, OXSM, LEMD2, CD2BP2, LDLR, CCDC43, CS, H4C9,
SPTSSA, TMEM167A, ATXN10, SMCHD1, TRMT10C, ANKRD49, WDFY3, ATP13A1, SCYL1, DPH6, COX6C, VPS16, MEAF6, USP17L13, COASY, DHX30, GET4, TACC3, RBM5, TGFBRAP1, ANKH, MBTPS2, GGTLC1, RPE65, NCOA4,
HSP90AA1, FUBP1, ARTN, ALX3, PNISR, DCPS, VKORC1L1, PTBP1, MRPL11, RCC1L, KCTD10, HNRNPA1L2, RAB7A, POLG, ITGAV, H3C4, ZRANB2, HNRNPF, KRTAP5-3, EMC1, TEFM, SOWAHC, CENPO, NAA38, MRPL40,
LSM14A, AP2B1, RNF40, EGR2, LGALS9, MRPL46, RPIA, SEPSECS, EIF5B, IPPK, PALB2, TUBE1, YIPF5, MRPL15, MCMBP, ICE2, BIRC6, QRSL1, DICER1, UBAP2L, MYL4, NAA35, COX5B, NSRP1, DIP2B,
MMGT1, COG7, MRPL23, MTHFD1, ALG10B, RPUSD4, SCNM1, OST4, CDK6, NACA2, PPP6R3, NSMCE1, MYG1, TSLIG2, PDCL3, UQCRB, HEATR3, PINX1, COX6B1, PRDX2, NDUFA13, SLC25A38, MRPS6, USP17L10, UBIAD1,
TIAL1, DPH1, RARS2, IMPDH2, GADD45GIP1, GFM2, E2F3, ELOF1, GOLT1B, VPS4A, CHD1, TRUB2, EMC2, H3C3, C1D, NR2C2AP, TXNDC17, AP2A1, WAC, EARS2, POT1, MED16, CYB5R4, TRMT61A, DNAJA1,
LIAS, GTF3C6, FAAP100, GTPBP8, RTTN, MRPL52, IER3IP1, ARPC2, H3C11, TIPARP, TSFM, CUL2, UNC50, POTEM, AGAP9, CXXC1, CIRSR, RPP25L, VPS45, UBE2S, TUBB4B, FAF2, BRAT1, PRORP, ATP2B1,
MTG1, CTDNEP1, DDX28, MRPL16
